# positive regulation of pro-T cell differentiation

Organism: Bos taurus
Source: Gene Ontology annotations
Aspect: biological process
Evidence codes: IEA electronic annotation

Any process that activates or increases the frequency, rate or extent of pro-T cell differentiation.

Genes annotated directly (1):
- ZBTB1 (zinc finger and BTB domain containing 1): involved in, IEA

Identifier: GO:2000176
Synonyms: positive regulation of pro-T lymphocyte differentiation
Parent terms: is a positive regulation of T cell differentiation; is a positive regulation of lymphoid progenitor cell differentiation; is a regulation of pro-T cell differentiation
Regulates: positively regulates pro-T cell differentiation
